Gene set: TG(22:0/20:4(8Z,11Z,14Z,17Z)/20:4(5Z,8Z,11Z,14Z))
Species: Homo sapiens
Database: Harmonizome dataset HMDB Metabolites of Enzymes
Link: http://www.hmdb.ca/metabolites/HMDB46895
Set type: metabolite
Association: protein-metabolite associations by manual literature curation
Measurement: association by literature curation

Genes (34):
APOA1, APOA4, APOA5, APOB, APOC3, APOE, CD36, CEL, CES1, CETP, CPT1A, CPT1B, CPT2, DGAT1, DGAT2, LIPA, LIPC, LIPE, LIPF, LIPG, LPL, MGLL, MOGAT1, MOGAT2, MOGAT3,
MTTP, P4HB, PLB1, PNLIP, PNLIPRP1, PNLIPRP2, PNPLA3, PNPLA4, SLC27A1
